GO0004872 receptor activity
Mus musculus, miEAA, miRWalk GO mature

microRNAs (34):
- mmu-let-7b-5p
- mmu-let-7e
- mmu-let-7e-5p
- mmu-miR-106b-5p
- mmu-miR-124-3p
- mmu-miR-136-5p
- mmu-miR-146a-5p
- mmu-miR-149-5p
- mmu-miR-15a-5p
- mmu-miR-17-5p
- mmu-miR-181a-5p
- mmu-miR-181b-5p
- mmu-miR-190a-5p
- mmu-miR-19b-3p
- mmu-miR-208a-3p
- mmu-miR-20a-5p
- mmu-miR-223-3p
- mmu-miR-24-3p
- mmu-miR-26a-5p
- mmu-miR-297a-5p
- mmu-miR-301b-3p
- mmu-miR-30e-5p
- mmu-miR-324-3p
- mmu-miR-340-5p
- mmu-miR-34a-5p
- mmu-miR-34b-5p
- mmu-miR-362-5p
- mmu-miR-375-3p
- mmu-miR-425-5p
- mmu-miR-541-5p
- mmu-miR-758-3p
- mmu-miR-7b-5p
- mmu-miR-9-5p
- mmu-miR-93-5p
